Organism: Homo sapiens
Source: Gene Ontology annotations
Aspect: cellular component
Evidence codes: EXP inferred from experiment; IBA biological aspect of ancestor; IDA direct assay; IEA electronic annotation; IMP mutant phenotype; ISS sequence or structural similarity

Genes annotated directly (33):
- USP45 (ubiquitin specific peptidase 45): located in, IDA PMID:30573563; IEA
- MYO3B (myosin IIIB): is active in, IBA | located in, IEA
- REEP6 (receptor accessory protein 6): located in, IDA PMID:27889058
- GNAT2 (G protein subunit alpha transducin 2): is active in, IBA | located in, IDA PMID:2534964; ISS; IEA
- IDH3G (isocitrate dehydrogenase (NAD(+)) 3 non-catalytic subunit gamma): located in, IMP PMID:40119724; IEA
- ARL16 (ARF like GTPase 16): located in, EXP PMID:35196065; IEA
- NOS1 (nitric oxide synthase 1): located in, ISS PMID:17027776
- ATP1A3 (ATPase Na+/K+ transporting subunit alpha 3): located in, ISS (part of retina; existence overlaps infant stage)
- SHANK2 (SH3 and multiple ankyrin repeat domains 2): located in, ISS
- WHRN (whirlin): colocalizes with, ISS | located in, ISS; IEA
- GUCA1A (guanylate cyclase activator 1A): is active in, IBA | located in, IDA PMID:9620085; IEA
- KIAA0586 (KIAA0586): located in, EXP PMID:26386247; IEA
- GUCA1B (guanylate cyclase activator 1B): is active in, IBA | located in, IDA PMID:9620085; IEA
- USH1G (USH1 protein network component sans): is active in, IBA | located in, IDA PMID:24608321; ISS; IEA
- MYO3A (myosin IIIA): is active in, IBA
- SLC24A2 (solute carrier family 24 member 2): located in, ISS (part of retinal cone cell) PMID:10662833
- RHO (rhodopsin): located in, IDA PMID:11767049; IEA
- ZBED4 (zinc finger BED-type containing 4): located in, EXP PMID:19369242; IEA
- GNAT1 (G protein subunit alpha transducin 1): located in, IDA PMID:2534964; ISS; IEA
- USH2A (usherin): colocalizes with, ISS | located in, IEA
- SAG (S-antigen visual arrestin): is active in, IBA | located in, IEA
- TULP1 (TUB like protein 1): located in, ISS
- ATP1B2 (ATPase Na+/K+ transporting subunit beta 2): located in, ISS (part of retina; existence overlaps infant stage); IEA
- PCARE (photoreceptor cilium actin regulator): is active in, IBA | located in, ISS; IEA
- ARR3 (arrestin 3): located in, IDA PMID:23704327; ISS; IEA
- FAM161A (FAM161 centrosomal protein A): located in, IDA PMID:22791751
- ARMS2 (age-related maculopathy susceptibility 2): located in, IDA PMID:18511946
- USH1C (USH1 protein network component harmonin): is active in, IBA | located in, ISS
- CCDC66 (coiled-coil domain containing 66): is active in, IBA | located in, IDA PMID:19777273; IEA
- RP1 (RP1 axonemal microtubule associated): located in, IDA PMID:11773008; IEA
- MAK (male germ cell associated kinase): located in, IDA PMID:21825139; IEA
- RS1 (retinoschisin 1): located in, IEA; ISS (part of retina; existence overlaps infant stage) PMID:21196491
- MYO7A (myosin VIIA): located in, IDA PMID:8842737

Genes annotated directly: located in, IEA (13):
- CROCC (ciliary rootlet coiled-coil, rootletin)
- KIFAP3 (kinesin associated protein 3)
- PPEF2 (protein phosphatase with EF-hand domain 2)
- INHA (inhibin subunit alpha)
- GNGT1 (G protein subunit gamma transducin 1)
- PHLPP2 (PH domain and leucine rich repeat protein phosphatase 2)
- RDH11 (retinol dehydrogenase 11)
- CERKL (CERK like autophagy regulator)
- AIPL1 (AIP like 1 HSP90 co-chaperone)
- BBS4 (Bardet-Biedl syndrome 4)
- DNM3 (dynamin 3)
- ENO2 (enolase 2)
- PDC (phosducin)

Genes annotated directly: located in, ISS; IEA (23):
- RCVRN (recoverin)
- STX3 (syntaxin 3)
- MAGI2 (membrane associated guanylate kinase, WW and PDZ domain containing 2)
- RD3 (RD3 regulator of GUCY2D)
- SNAP25 (synaptosome associated protein 25)
- ADGRV1 (adhesion G protein-coupled receptor V1)
- EPB41L5 (erythrocyte membrane protein band 4.1 like 5)
- CFAP418 (cilia and flagella associated protein 418)
- CRB1 (crumbs cell polarity complex component 1)
- ASRGL1 (asparaginase and isoaspartyl peptidase 1)
- GUK1 (guanylate kinase 1)
- HKDC1 (hexokinase domain containing 1)
- CIB2 (calcium and integrin binding family member 2)
- PDE6D (phosphodiesterase 6D)
- BSG (basigin (Ok blood group))
- SLC2A1 (solute carrier family 2 member 1)
- OPN1SW (opsin 1, short wave sensitive)
- DRAM2 (DNA damage regulated autophagy modulator 2)
- IMPG1 (interphotoreceptor matrix proteoglycan 1)
- PRPH2 (peripherin 2)
- CEP250 (centrosomal protein 250)
- RDH12 (retinol dehydrogenase 12)
- PIP4K2A (phosphatidylinositol-5-phosphate 4-kinase type 2 alpha)

Further genes annotated to more specific terms (2):
- ANK2 (ankyrin 2)
- ATP1A1 (ATPase Na+/K+ transporting subunit alpha 1)

GO term: photoreceptor inner segment
The inner segment of a vertebrate photoreceptor containing mitochondria, ribosomes and membranes where opsin molecules are assembled and passed to be part of the outer segment discs.
Identifier: GO:0001917
Parent terms: is a cellular anatomical structure
Child terms with annotated genes: photoreceptor inner segment membrane (5)
